Organism: Mus musculus
Source: Mouse Genome Informatics, Mammalian Phenotype annotations of single-gene genotypes

Genes whose perturbation gives this phenotype (32):
- 4933425B07Rik (RIKEN cDNA 4933425B07 gene): 4933425B07Rik<Tn(pb-Act-RFP)1.1Zhu>/4933425B07Rik<Tn(pb-Act-RFP)1.1Zhu> PMID:33681192
- Agt (angiotensinogen): Agt<tm1Afu>/Agt<tm1Afu> PMID:9507198
- Atp7a (ATPase, copper transporting, alpha polypeptide): Atp7a<Mo-ms>/Y PMID:11534785
- Bag6 (BCL2-associated athanogene 6): Bag6<tm1Pmc>/Bag6<tm1Pmc> PMID:16287848
- Bcl2 (B cell leukemia/lymphoma 2): Bcl2<tm1Dlo>/Bcl2<tm1Dlo> PMID:8170972; Bcl2<tm1Sjk>/Bcl2<tm1Sjk> PMID:7840250; Bcl2<tm1Tsu>/Bcl2<tm1Tsu> PMID:7812968
- Bmp7 (bone morphogenetic protein 7): Bmp7<tm1Kry>/Bmp7<tm1Kry> PMID:7590255
- Bmper (BMP-binding endothelial regulator): Bmper<tm1Ysas>/Bmper<tm1Ysas> PMID:17035289; Bmper<tm2Ysas>/Bmper<tm2Ysas> PMID:17035289
- C1galt1 (core 1 synthase, glycoprotein-N-acetylgalactosamine 3-beta-galactosyltransferase, 1): C1galt1<ptl1>/C1galt1<ptl1> PMID:17062753
- Dlg1 (discs large MAGUK scaffold protein 1): Dlg1<Gt(gt1.8geo)1Ber>/Dlg1<Gt(gt1.8geo)1Ber> PMID:16105026
- Fgfr2 (fibroblast growth factor receptor 2): Fgfr2<tm2.3Dsn>/Fgfr2<+> PMID:11274405
- Fgfrl1 (fibroblast growth factor receptor-like 1): Fgfrl1<tm1True>/Fgfrl1<+> PMID:25126760; Fgfrl1<tm2.1True>/Fgfrl1<tm2.1True> PMID:25126760; Fgfrl1<tm2.1True>/Fgfrl1<+> PMID:25126760
- Foxc2 (forkhead box C2): Foxc2<tm1Miu>/Foxc2<tm1Miu> PMID:16498405
- Foxd1 (forkhead box D1): Foxd1<tm1Lai>/Foxd1<tm1Lai> PMID:8666231
- Gdnf (glial cell line derived neurotrophic factor): Gdnf<tm1Lmgd>/Gdnf<+> PMID:11422733; Gdnf<tm1Lmgd>/Gdnf<+> PMID:12574104
- Lamc1 (laminin, gamma 1): Lamc1<tm1Umr>/Lamc1<tm1Umr> PMID:12015298
- Lgr4 (leucine-rich repeat-containing G protein-coupled receptor 4): Lgr4<tm1.2Knis>/Lgr4<tm1.2Knis> PMID:16785743
- Lifr (LIF receptor alpha): Lifr<tm1Imx>/Lifr<tm1Imx> PMID:28334964
- Limk2 (LIM domain kinase 2): Limk2<tm1.1Tnak>/Limk2<tm1.1Tnak> PMID:11784110
- Mafb (MAF bZIP transcription factor B): Mafb<tm1Jeng>/Mafb<tm1Jeng> PMID:16847325
- Mmp14 (matrix metallopeptidase 14 (membrane-inserted)): Mmp14<tm1Ski>/Mmp14<tm1Ski> PMID:20727881
- Nf1 (neurofibromin 1): Nf1<tm1Fcr>/Nf1<tm1Fcr> PMID:7926784
- Os (oligosyndactylism): Os/Os<+> PMID:7544540; Os/Os<+> PMID:8636436
- Pax2 (paired box 2): Pax2<1Neu>/Pax2<+> PMID:10587573; Pax2<tm1Pgr>/Pax2<+> PMID:17047028
- Pbx1 (pre B cell leukemia homeobox 1): Pbx1<tm1Mlc>/Pbx1<tm1Mlc> PMID:12591246
- Pds5a (PDS5 cohesin associated factor A): Pds5a<Gt(RRM243)Byg>/Pds5a<Gt(RRM243)Byg> PMID:19412548
- Ptgs2 (prostaglandin-endoperoxide synthase 2): Ptgs2<tm1Unc>/Ptgs2<tm1Unc> PMID:8521477; Ptgs2<tm1.1Fun>/Ptgs2<tm1.1Fun> PMID:19357295
- Ret (ret proto-oncogene): Ret<tm3.1(RET)Jmi>/Ret<+> PMID:15469971; Ret<tm5(RET)Vpa>/Ret<tm5(RET)Vpa> PMID:16227613; Ret<tm9(RET)Jmi>/Ret<tm9(RET)Jmi> PMID:16452504; 2 more
- Tcf21 (transcription factor 21): Tcf21<tm1Jrt>/Tcf21<tm1Jrt> PMID:10572052
- Trps1 (transcriptional repressor GATA binding 1): Trps1<tm1Ymur>/Trps1<tm1Ymur> PMID:19820125
- Vegfa (vascular endothelial growth factor A): Vegfa<tm1Pec>/Vegfa<tm1Pec> PMID:12039984
- Wnt11 (WNT family member 11): Wnt11<tm1Amc>/Wnt11<tm1Amc> PMID:12783789
- Wnt4 (WNT family member 4): Wnt4<tm1Amc>/Wnt4<tm1Amc> PMID:15930111

Phenotype: decreased renal glomerulus number
reduced number of the capillary loops of the kidney that normally function as a filtration unit
Identifier: MP:0004505
Synonyms: decreased number of renal glomeruli; reduced glomerulus number; reduced number of glomeruli; reduced renal glomerulus number
Parent terms: is a abnormal renal glomerulus morphology
